Organism: Rattus norvegicus
Source: Gene Ontology annotations
Aspect: biological process
Evidence codes: ISO sequence orthology

Genes annotated directly (2):
- Kit (KIT proto-oncogene receptor tyrosine kinase): involved in, ISO
- Zeb2 (zinc finger E-box binding homeobox 2): involved in, ISO

GO term: melanocyte migration
The orderly movement of melanocytes from one site to another, often during the development of a multicellular organism. A melanocyte is a pigment cell derived from the neural crest. It contains melanin-filled pigment granules, which give a brown to black appearance.
Identifier: GO:0097324
Parent terms: is a epithelial cell migration
